prenyl diphosphate synthase activity
Drosophila melanogaster, Gene Ontology annotations

Catalysis of chain elongation of prenyl diphosphate substrates via one or more condensation reactions with isopentenyl diphosphate to generate linear polymers with defined chain lengths.

Identifier: GO:0120531
Synonyms: IPPS activity; isoprenyl pyrophosphate synthase activity
Parent terms: is a prenyltransferase activity
Child terms with annotated genes: dimethylallyltranstransferase activity (1); geranylgeranyl diphosphate synthase activity (1); (2E,6E)-farnesyl diphosphate synthase activity (1); ditrans,polycis-polyprenyl diphosphate synthase [(2E,6E)-farnesyl diphosphate specific] activity (2); all-trans-decaprenyl-diphosphate synthase activity (1)
Aspect: molecular function
Evidence codes: IMP mutant phenotype; TAS traceable author statement

Genes annotated directly (2):
- qless (qless): enables, IMP PMID:20889762; TAS PMID:39864756
- Pdss2 (Decaprenyl diphosphate synthase subunit 2): enables, TAS PMID:39864756

Further genes annotated to more specific terms (4):
Dhdds, Fpps, qm, Tango14
